Compound: CETYLPYRIDINIUM CHLORIDE
Species: Homo sapiens
Database: DGIdb

Targets (4):
- RAD52 (RAD52 DNA repair protein): DTC
- USP1 (ubiquitin specific peptidase 1): DTC
- AR (androgen receptor): DTC
- CASP2 (caspase 2): DTC
